Relations of Homo sapiens POU3F2 in curated interaction databases, through Pathway Commons

POU3F2 interacts with ARPC1B (BioGRID) [PMID 36380368]; BMI1 (IntAct) [PMID 34316702]; DDX39A (BioGRID) [PMID 32393512]; EP300 (BIND/IntAct/BioGRID/HPRD) [PMID 11029584]; GRHL1 (IntAct) [PMID 35013237]; GTF2B (BIND/IntAct/BioGRID/HPRD) [PMID 11029584]; NFYA (BioGRID) [PMID 11311976]; NFYB (BioGRID) [PMID 11311976]; NFYC (BioGRID) [PMID 11311976]; PAX3 (BIND/IntAct/BioGRID) [PMID 11029584]; POU3F4 (HPRD) [PMID 9105675]; PQBP1 (BioGRID/HPRD) [PMID 10332029]; S100A2 (BioGRID) [PMID 33961781]; SOX10 (BIND/IntAct/BioGRID/HPRD) [PMID 11029584]; SOX11 (HPRD) [PMID 9632656]; TBP (BIND/IntAct/BioGRID/HPRD) [PMID 11029584]; TFCP2 (BioGRID) [PMID 29091762]; UBXN7 (BioGRID) [PMID 26389662]; YAP1 (BioGRID) [PMID 29091762].